Gene set: peptidyl-threonine modification (GO:0018210)
Species: Saccharomyces cerevisiae
Database: YeastEnrichr library GO Biological Process 2018
Set type: genes annotated to a Gene Ontology biological process

Genes (9):
CKB1 CKA2 PKH1 CKA1 SAK1 CKB2 CDC7 CDC28 DUN1
